Organism: Canis lupus familiaris
Source: Gene Ontology annotations
Aspect: biological process
Evidence codes: IEA electronic annotation

Genes annotated directly (1):
- PROX1 (prospero homeobox 1): involved in, IEA

GO term: positive regulation of forebrain neuron differentiation
Any process that activates or increases the frequency, rate or extent of forebrain neuron differentiation.
Identifier: GO:2000979
Parent terms: is a positive regulation of neuron differentiation; is a regulation of forebrain neuron differentiation
Regulates: positively regulates forebrain neuron differentiation
